Gene list: RHEUMATIC HEART DISEASE
Species: Homo sapiens
Database: Enrichr library GWAS Catalog 2025
Set type: genes mapped to variants associated with a trait
Resource: https://www.ebi.ac.uk/gwas

Genes (18):
- BLID (BH3-like motif containing, cell death inducer)
- CAVIN3 (caveolae associated protein 3)
- CCKBR (cholecystokinin B receptor)
- CFH (complement factor H)
- CHODL (chondrolectin)
- CTNNA3 (catenin alpha 3)
- HLA-B (major histocompatibility complex, class I, B)
- HLA-DQB1 (major histocompatibility complex, class II, DQ beta 1)
- NINJ2 (ninjurin 2)
- NRG1 (neuregulin 1)
- PARVA (parvin alpha)
- PBX2 (PBX homeobox 2)
- PROX1 (prospero homeobox 1)
- SMYD2 (SET and MYND domain containing 2)
- SNX16 (sorting nexin 16)
- SORL1 (sortilin related receptor 1)
- TEAD1 (TEA domain transcription factor 1)
- TINCR (TINCR ubiquitin domain containing)
